Disease: myelodysplastic/myeloproliferative neoplasm
Species: Homo sapiens
Database: Rat Genome Database disease ontology annotations
Description: A myeloid neoplasm that results in the overproduction of white blood cells.
Identifier: DOID:4972
Synonyms: MDS/MPN; myelodysplastic myeloproliferative cancer; Myelodysplastic-Myeloproliferative Disease; Myelodysplastic-Myeloproliferative Diseases; myelodysplastic syndrome/myeloproliferative neoplasm; myeloproliferative/myelodysplastic syndromes
Parent terms: is a myeloid neoplasm; is a bone marrow disease
Child terms with annotated genes: juvenile myelomonocytic leukemia (21); atypical chronic myeloid leukemia, BCR-ABL1 negative (4); chronic myelomonocytic leukemia (9)
Evidence codes: EXP inferred from experiment; ISO sequence orthology; ISS sequence or structural similarity

Genes annotated directly (2):
- DIDO1 (death inducer-obliterator 1): ISS from MouseDO
- EZH2 (enhancer of zeste 2 polycomb repressive complex 2 subunit): EXP from CTD PMID:20601953; ISO PMID:24218139

Further genes annotated to more specific terms (26):
- AKAP12 (A-kinase anchoring protein 12)
- SETBP1 (SET binding protein 1)
- JAK3 (Janus kinase 3)
- CSF2 (colony stimulating factor 2)
- TET2 (tet methylcytosine dioxygenase 2)
- PDGFRB (platelet derived growth factor receptor beta)
- GATA2 (GATA binding protein 2)
- RUNX1 (RUNX family transcription factor 1)
- CSF3R (colony stimulating factor 3 receptor)
- CBL (Cbl proto-oncogene)
- FGFR1 (fibroblast growth factor receptor 1)
- ASXL1 (ASXL transcriptional regulator 1)
- SH2B3 (SH2B adaptor protein 3)
- NRAS (NRAS proto-oncogene, GTPase)
- KRAS (KRas proto-oncogene, GTPase)
- ZRSR2 (zinc finger CCCH-type, RNA binding motif and serine/arginine rich 2)
- ARHGAP26 (Rho GTPase activating protein 26)
- NF1 (neurofibromin 1)
- RRAS (RAS related)
- PTPN11 (protein tyrosine phosphatase non-receptor type 11)
- FLT3 (fms related receptor tyrosine kinase 3)
- KDM6A (lysine demethylase 6A)
- DNMT3A (DNA methyltransferase 3 alpha)
- RAC2 (Rac family small GTPase 2)
- CDKN2B (cyclin dependent kinase inhibitor 2B)
- RRAS2 (RAS related 2)
